TET3
Homo sapiens, miEAA, TransmiR Transcription factors precursor

microRNAs (6):
hsa-mir-10396a, hsa-mir-12136, hsa-mir-3648-2, hsa-mir-4485, hsa-mir-4503, hsa-mir-663a
